Trk receptor signaling mediated by the MAPK pathway
Rattus norvegicus, NCI-Nature Pathway Interaction Database, Enrichment Map gene sets

Note: members projected from human orthologs

Genes (32):
- Trpv1 (transient receptor potential cation channel, subfamily V, member 1)
- Rap1b (RAP1B, member of RAS oncogene family)
- Cdk5 (cyclin-dependent kinase 5)
- Mapk3 (mitogen activated protein kinase 3)
- Map2k3 (mitogen activated protein kinase kinase 3)
- Creb1 (cAMP responsive element binding protein 1)
- Raf1 (Raf-1 proto-oncogene, serine/threonine kinase)
- Cdk5r1 (cyclin-dependent kinase 5 regulatory subunit 1)
- Elk1 (ETS transcription factor ELK1)
- Rps6ka5 (ribosomal protein S6 kinase A5)
- Mapk1 (mitogen activated protein kinase 1)
- Mef2c (myocyte enhancer factor 2C)
- Braf (B-Raf proto-oncogene, serine/threonine kinase)
- Mapkapk2 (MAPK activated protein kinase 2)
- Map2k1 (mitogen activated protein kinase kinase 1)
- Rit2 (Ras-like without CAAX 2)
- Map3k2 (mitogen activated protein kinase kinase kinase 2)
- Rit1 (Ras-like without CAAX 1)
- Map2k6 (mitogen-activated protein kinase kinase 6)
- Kras (KRAS proto-oncogene, GTPase)
- Hras (HRas proto-oncogene, GTPase)
- Srf (serum response factor)
- Nras (NRAS proto-oncogene, GTPase)
- Map2k5 (mitogen activated protein kinase kinase 5)
- Rap1a (RAP1A, member of RAS oncogene family)
- Fos (Fos proto-oncogene, AP-1 transcription factor subunit)
- Ntf3 (neurotrophin 3)
- Prkcd (protein kinase C, delta)
- Rps6ka1 (ribosomal protein S6 kinase A1)
- Mapk14 (mitogen activated protein kinase 14)
- Egr1 (early growth response 1)
- Ehd4 (EH-domain containing 4)
